# MYD88 distinct input output pathway

Organism: Homo sapiens
Source: Harmonizome dataset WikiPathways Pathways 2024
Set type: pathway
Association: protein-pathway associations from curated pathways
Measurement: association by literature curation

Genes (18):
TLR8, UBE2V1, TLR9, TLR10, TLR2, TLR6, MYD88, TLR5, TLR7, TIFA, TLR1, IL1A, IRAK1, JUN, TLR4, TRAF6, NFKB1, UBE2N

Link: https://www.wikipathways.org/pathways/WP3877.html
